microRNA set: DPH7
Species: Homo sapiens
Database: miEAA, miRTarBase mature

microRNAs (2):
- hsa-miR-25-3p
- hsa-miR-615-3p
